ZNF280C (zinc finger protein 280C)
Homo sapiens, ChEA3, GTEx co-expression library

Content: the 300 genes whose expression follows the factor's most closely across GTEx samples

Co-expressed genes (300):
SMC3, DMC1, TBCCD1, FANCM, PIP5K1A, TEX10, TRIP12, HEATR1, KPNB1, ESCO1, CSE1L, NUP107, SUPT16H, USP1, SBNO1, XRCC6, EXOSC9, DIS3, MIS18A, TAF5, TPR, KNL1, SUZ12, MCM8, USP37,
CAPRIN1, TIPIN, IGF2BP1, RFWD3, TBP, HMGXB4, WAPL, C4orf46, HAUS6, TPP2, VIRMA, CENPH, FIRRM, SENP1, CCDC18, KIAA0586, FBXO47, FIP1L1, EDRF1, ZWILCH, GMPS, PPP4R3C, RBM44, POLR2D, SGO2,
TXNRD3, SASS6, G2E3, HDAC2, RBM27, C10orf88, PMS1, KDM1A, CCNB3, TMA16, CENPL, KNTC1, MAGEB10, SCML2, FANCI, UBAP2L, TOP2A, CEP57L1, MAGEA10, ZRANB3, SMARCA5, SUV39H2, TEX12, RTTN, HERC5,
SETX, TAF2, CCT2, CPSF3, PDCD11, DCAF8L1, MAGEA1, MAGEA3, MAGEB6, PIWIL2, NAA35, TFDP3, TRMT5, MTREX, CCDC73, HSPA14, MAGEC2, RAD9B, ACTL6A, CTCFL, RAD17, NUP153, PRKDC, RBMXL3, WDR3,
BUB1B, FBXO43, AHCTF1, C18orf54, CNOT1, RRP1B, LUZP4, PRR23B, MSH6, POLK, OTUD6A, TOPAZ1, KATNA1, GTF2H1, MAGEA4, TRIP13, IPO5, BUB1, TRIM60, KIF18A, NUP88, C18orf63, ZNF507, ESX1, XPO5,
MGA, AUNIP, MAGEC1, UTP20, SSX3, NOC3L, BUD23, RIOK1, TKTL1, MAGEA6, TLK2, GSTCD, TASOR2, SPO11, PHF13, CMTR1, UBR5, RSPRY1, PAGE1, NUDCD1, PRPF8, CBX3, ERCC4, PRR23A, KHSRP,
PRPF40A, TFAM, MORC2, ZBTB35, UTP6, KIAA1586, C5orf34, DCAF4L1, DDX10, MAGEB2, ACTL8, MLLT10, DAZL, SFR1, POLR1B, RBBP4, GART, CDC25A, MDC1, THUMPD3, SMC1B, NUF2, NUP98, PASD1, CDC45,
KIAA1210, ANKRD31, DNAJC2, DCAF13, FAM114A2, TTK, FMR1NB, SYCP1, ADNP, HNRNPU, MALINC1, USP42, PRDM9, IPO11, ZNF567, MEIOSIN, DDX43, NUP188, CDCA2, TCF3, ZNF318, PLK4, DMRT1, STAG3, ANAPC1,
PHF8, SNRNP200, METTL14, HCFC2, GLUD2, DCAF4L2, EME1, ZNF570, BTBD18, PRAME, NUCLEOLIN, MAGEA11, AFG2A, SYCP3, TASOR, DBF4, PAGE5, CDK12, LINC01148, SNAPC1, CKS2, MAGEB1, MAGEB16, TEX14, ZNF829,
BRCA2, FANCD2, SSX1, TEX101, PNMA6E, TGS1, TSPYL6, SAAL1, EXOSC8, NUP93, ELAVL1, NAA15, KPNA2, DDX50, PSMG1, CEP76, TMF1, ATAD2, S100PBP, IQCB1, NUP35, GIGYF2, MAGEB3, MSL3B, NCAPH,
CFAP97, NEK2, POLR3C, POLH, SMC6, GTPBP4, NUP160, INTS2, NUP62, BRIP1, PSMC3IP, TRPC5OS, ASZ1, ZFP91, ANHX, ARID2, NUP205, IFT74, CUL1, SEC23IP, KIF24, MTPAP, ZNF850, DTL, TEX19,
UBR4, MMS22L, RNF139, BBX, ZNF891, WRN, ASXL2, RAD51AP2, ZNF573, TDRD1, ZSCAN12, CLSPN, DNMT1, LINC01692, TEX30, CCNT1, OBI1, UTP4, PAGE2, PLEKHG4, SPDL1, SEC22A, RBM46, DHX9, SMC4
